# Potassium Deficiency

Organism: Rattus norvegicus
Source: Rat Genome Database disease ontology annotations
Evidence codes: IEP expression pattern

A condition due to decreased dietary intake of potassium, as in starvation or failure to administer in intravenous solutions, or to gastrointestinal loss in diarrhea, chronic laxative abuse, vomiting, gastric suction, or bowel diversion. Severe potassium deficiency may produce muscular weakness and lead to paralysis and respiratory failure. Muscular malfunction may result in hypoventilation, paralytic ileus, hypotension, muscle twitches, tetany, and rhabomyolysis. Nephropathy from potassium deficit impairs the concentrating mechanism, producing POLYURIA and decreased maximal urinary concentrating ability with secondary POLYDIPSIA. (Merck Manual, 16th ed)

Genes annotated directly (2):
- Slc34a1 (solute carrier family 34 member 1): IEP PMID:15355967
- Slc4a1 (solute carrier family 4 member 1 (Diego blood group)): IEP PMID:17804457

Identifier: DOID:9005267
Synonyms: Potassium Deficiencies
Parent terms: is a nutritional deficiency disease
